# HOXC12 (homeobox C12)

Organism: Homo sapiens
Source: ChEA3 tissue library, fibroblast
Content: genes co-expressed with the factor in samples of this tissue

Co-expressed genes (300):
REPS2, TSPAN7, STUM, MMP13, ZFHX3, BMP8B, ZIC5, BARX1, PDZRN4, COL10A1, CXXC4, TEX101, GSG1L, C11orf96, EGR3, RASD1, POU3F3, GUCY1A1, OR2I1, TGFB3, HSPA7, TNFSF11, UBD, XIRP1, KIAA1217,
OLFML2B, TNN, RP11-629O1.3, AC096553.5, IGLV1-62, FMO1, OR5BE1P, SIGLEC20P, PKNOX2, AC006499.5, IRF8, RP11-407P15.2, RP11-154D9.1, ACNATP, ENPP7P9, SPON1, AC144838.2, VN1R38P, CHST15, LL22NC03-30E12.13, CASKP1, CXCL13, RP11-51L5.4, COL6A5, RP11-744J10.2,
TRBV6-9, FOSB, CH17-224D4.2, XXBAC-BPG181B23.6, RP4-666O22.3, RPS27AP14, TAS2R38, BOD1P2, LHX8, AC006445.1, UBE2QL1, SALL4P5, CSRNP1, OR5M10, AL031601.5, PRM2, PNRC1, MMP7, FMOD, RP11-505O17.1, RNF144A, NR4A3, NFATC2, IGKV1D-42, IGLV3-25,
SLAMF8, SP8, STARP1, SP6, RPL7P40, ASPN, HCK, ATF3, RP11-432M8.7, GSC, HSPA6, SERPING1, IGHV1-3, AC010184.1, NOD2, MMP11, FNDC1, IGHVII-46-1, PTGDR, IGHV5-51, HTRA3, RPS14P7, GGT5, TSPAN11, GOLM1,
CH17-224D4.1, TDO2, IGKV1-33, JUN, RP11-215H18.5, PER1, IGHV4-34, RP11-769N21.2, AC233755.1, NKD2, LEF1, ZFP36, DISP2, DLL1, SELP, CCR1, CCN4, DTX1, IGHV1-12, THBS4, PTPRE, LDLRAD4, EPYC, SLC22A6, IGKV1-12,
LST1, HAS1, TNFAIP3, HSPA1A, EPSTI1, PLCL1, PDPN, C4B_2, RARRES2, TYMP, GEM, RP11-578F21.4, CD74, EGFL6, PI15, GHRHR, LCN1P1, DEFA9P, CPXM1, IGHV1-69-2, GBP5, CX3CL1, C4A, MAFB, SDK1,
RP11-294C11.8, F13A1, CEBPB, OR10U1P, BMP8A, C2, IGKV2D-29, RP11-307N16.6, TNFSF10, CYS1, AC245015.1, OR4H6P, FGF16, SPARCL1, SOCS3, ENPEP, LCP2, OR1D4, CSTP1, SAPCD2P1, BHLHE40, ISM1, CYP7B1, TPPP2, MTCYBP11,
OR6T1, AEBP1, FGD5, CEBPD, IGKV1D-16, LL22NC03-22A12.12, PCDH19, UNC5C, AC109344.1, NR4A1, TNFRSF6B, IBSP, IGLV8-61, SFRP2, GS1-69O6.1, ADAMTS4, SFRP4, CDH23, IGLV1-44, HLA-DRB4, SMIM23, PFKFB3, FAM166AP4, GUCY1B1, C1QTNF6,
SLED1, LGALS9, IGLV3-19, VCAM1, COX6CP17, SYNDIG1, LONRF3, RP1-85D24.2, SKOR2, CCKAR, FOXO1, JUNB, NOS2P2, DUSP1, SLC24A3, F5, HLA-F, ENPP7P13, CXCL14, C4B, CXCL9, BTNL3, CDR1, FCER1G, HEY2,
PLXDC2, KRT8P28, RP11-103C3.2, GBP2, SNRPCP18, PLEKHG1, RP11-777B9.5, TPBGL, RP11-466P24.5, IGLV2-11, KIF26B, YES1P1, IGLV3-10, IGKV1-13, SOST, MYF5, RP11-9M16.3, NBPF5P, PRDM1, HLA-V, FZD10, RNF19B, PAX7, RP11-338C15.2, CRISPLD2,
BST2, MMP9, DNAJB1, ZC2HC1B, RP11-432M8.5, IGKV1-16, GJA10, GH1, TSKU, COL6A6, ZNF853, RP11-57B24.2, FOXB2, PMEPA1, RP1-161N10.1, GPR143YP, C3, GARIN4, SCT, KDM6B, TAMALIN, IGHV3-15, CHRDL2, PLXDC1, NFKBIA,
IGHA1, HIVEP3, GPR101, ARRDC2, SH3PXD2B, RP11-603B24.2, ENTPD1, ADAMTS2, RP1-57E3.1, LGI2, BHLHE41, HMGB1P25, JUND, OR10G3, VN2R17P, SIK1, SASH3, OR10AC1, NFATC1, PLEK, TMEM95, KLF9, EGLN3, FOXO1B, CIMAP1B
